Organism: Dictyostelium discoideum
Source: Gene Ontology annotations
Aspect: biological process
Evidence codes: IBA biological aspect of ancestor; IDA direct assay; IEA electronic annotation; ISS sequence or structural similarity

Genes annotated directly (3):
- pccB (propanoyl-CoA:carbon dioxide ligase beta subunit): involved in, IEA
- DDB_G0271730 (hypothetical protein): involved in, IDA PMID:39512784; IBA
- DDB_G0289993 (acyl-CoA oxidase): involved in, ISS

Further genes annotated to more specific terms (33):
abcD1, abcD2, abcD3, abhd, acoA, auh, DDB_G0270990, DDB_G0271340, DDB_G0271866, DDB_G0274339, DDB_G0274585, DDB_G0276065, DDB_G0276245, DDB_G0277477, DDB_G0282341, DDB_G0282495, DDB_G0285519, DDB_G0286669, DDB_G0287281, DDB_G0288735, DDB_G0289147, DDB_G0290557, DDB_G0292402, DDB_G0293354, DDB_G0293542,
ech1, echs1, etfa, etfb, gcdh, mfeA, mfeB, prpD

GO term: fatty acid catabolic process
The chemical reactions and pathways resulting in the breakdown of a fatty acid, any of the aliphatic monocarboxylic acids that can be liberated by hydrolysis from naturally occurring fats and oils. Fatty acids are predominantly straight-chain acids of 4 to 24 carbon atoms, which may be saturated or unsaturated; branched fatty acids and hydroxy fatty acids also occur, and very long chain acids of over 30 carbons are found in waxes.
Identifier: GO:0009062
Synonyms: fatty acid breakdown; fatty acid catabolism; fatty acid degradation
Parent terms: is a fatty acid metabolic process; is a lipid catabolic process; is a monocarboxylic acid catabolic process
Child terms with annotated genes: fatty acid alpha-oxidation (4); fatty acid beta-oxidation (26); short-chain fatty acid catabolic process (2); long-chain fatty acid catabolic process (1); very long-chain fatty acid catabolic process (4); medium-chain fatty acid catabolic process (1)
